# MLLT3 (MLLT3 super elongation complex subunit)

Organism: Homo sapiens
Source: RegNetwork

Targets (14):
- BAX (BCL2 associated X, apoptosis regulator)
- LRIF1 (ligand dependent nuclear receptor interacting factor 1)
- MCM6 (minichromosome maintenance complex component 6)
- APPBP2 (amyloid beta precursor protein binding protein 2)
- PTN (pleiotrophin)
- EEF1A1 (eukaryotic translation elongation factor 1 alpha 1)
- CBX8 (chromobox 8)
- MDM2 (MDM2 proto-oncogene)
- SCNN1A (sodium channel epithelial 1 subunit alpha)
- CDKN1A (cyclin dependent kinase inhibitor 1A)
- BCOR (BCL6 corepressor)
- AFF1 (ALF transcription elongation factor 1)
- MLLT3 (MLLT3 super elongation complex subunit)
- RBM48 (RNA binding motif protein 48)
